# HP_FINGER_APLASIA

Organism: Homo sapiens
Source: MSigDB 2026.2.Hs, Human Phenotype Ontology

Finger aplasia. A developmental defect resulting in the presence of fewer than the normal number of fingers (i.e., aplasia of one or more fingers). [https://orcid.org/0000-0002-0736-9199]

Members (104):
- ADA2 (adenosine deaminase 2)
- ATP6V1B2 (ATPase H+ transporting V1 subunit B2)
- BHLHA9 (basic helix-loop-helix family member a9)
- BMPR1B (bone morphogenetic protein receptor type 1B)
- BTRC (beta-transducin repeat containing E3 ubiquitin protein ligase)
- CHD7 (chromodomain helicase DNA binding protein 7)
- CHUK (component of inhibitor of nuclear factor kappa B kinase complex)
- COL25A1 (collagen type XXV alpha 1 chain)
- CUL3 (cullin 3)
- DLX5 (distal-less homeobox 5)
- DLX6 (distal-less homeobox 6)
- DOCK6 (dedicator of cytokinesis 6)
- DONSON (DNA replication fork stabilization factor DONSON)
- EN1 (engrailed homeobox 1)
- EPS15L1 (epidermal growth factor receptor pathway substrate 15 like 1)
- ERCC4 (ERCC excision repair 4, endonuclease catalytic subunit)
- ERI1 (exoribonuclease 1)
- ESCO2 (establishment of sister chromatid cohesion N-acetyltransferase 2)
- FAAP100 (FA core complex associated protein 100)
- FANCA (FA complementation group A)
- FANCB (FA complementation group B)
- FANCC (FA complementation group C)
- FANCD2 (FA complementation group D2)
- FANCE (FA complementation group E)
- FANCF (FA complementation group F)
- FANCI (FA complementation group I)
- FANCL (FA complementation group L)
- FBXW4 (F-box and WD repeat domain containing 4)
- FGF10 (fibroblast growth factor 10)
- FGFR2 (fibroblast growth factor receptor 2)
- FGFR3 (fibroblast growth factor receptor 3)
- FIG4 (FIG4 phosphoinositide 5-phosphatase)
- GATA1 (GATA binding protein 1)
- GJA1 (gap junction protein alpha 1)
- HEATR3 (HEAT repeat containing 3)
- HOXA13 (homeobox A13)
- IFT140 (intraflagellar transport 140)
- KCNN3 (potassium calcium-activated channel subfamily N member 3)
- KIF21A (kinesin family member 21A)
- LBR (lamin B receptor)
- LEF1 (lymphoid enhancer binding factor 1)
- LMBR1 (limb development membrane protein 1)
- LMNA (lamin A/C)
- MAU2 (MAU2 sister chromatid cohesion factor)
- MEGF8 (multiple EGF like domains 8)
- NEK1 (NIMA related kinase 1)
- NIPBL (NIPBL cohesin loading factor)
- NOG (noggin)
- NSDHL (NAD(P) dependent 3-beta-hydroxysteroid dehydrogenase NSDHL)
- PALB2 (partner and localizer of BRCA2)
- PHOX2A (paired like homeobox 2A)
- PORCN (porcupine O-acyltransferase)
- PSMD12 (proteasome 26S subunit, non-ATPase 12)
- RAD51 (RAD51 recombinase)
- RAD51C (RAD51 paralog C)
- RBM8A (RNA binding motif protein 8A)
- RECQL4 (RecQ like helicase 4)
- RFWD3 (ring finger and WD repeat domain 3)
- RIPK4 (receptor interacting serine/threonine kinase 4)
- RPL11 (ribosomal protein L11)
- RPL15 (ribosomal protein L15)
- RPL17 (ribosomal protein L17)
- RPL18 (ribosomal protein L18)
- RPL26 (ribosomal protein L26)
- RPL27 (ribosomal protein L27)
- RPL31 (ribosomal protein L31)
- RPL35 (ribosomal protein L35)
- RPL35A (ribosomal protein L35a)
- RPL5 (ribosomal protein L5)
- RPL8 (ribosomal protein L8)
- RPL9 (ribosomal protein L9)
- RPS10 (ribosomal protein S10)
- RPS15A (ribosomal protein S15a)
- RPS17 (ribosomal protein S17)
- RPS19 (ribosomal protein S19)
- RPS20 (ribosomal protein S20)
- RPS24 (ribosomal protein S24)
- RPS26 (ribosomal protein S26)
- RPS27 (ribosomal protein S27)
- RPS28 (ribosomal protein S28)
- RPS29 (ribosomal protein S29)
- RPS7 (ribosomal protein S7)
- RSPO2 (R-spondin 2)
- SALL4 (spalt like transcription factor 4)
- SEM1 (SEM1 26S proteasome subunit)
- SF3B4 (splicing factor 3b subunit 4)
- SHH (sonic hedgehog signaling molecule)
- SLC25A24 (solute carrier family 25 member 24)
- SLX4 (SLX4 structure-specific endonuclease subunit)
- SMOC1 (SPARC related modular calcium binding 1)
- SON (SON DNA and RNA binding protein)
- TBX3 (T-box transcription factor 3)
- TBX5 (T-box transcription factor 5)
- TGFBR2 (transforming growth factor beta receptor 2)
- TP63 (tumor protein p63)
- TRIO (trio Rho guanine nucleotide exchange factor)
- TSR2 (TSR2 ribosome maturation factor)
- TUBA1A (tubulin alpha 1a)
- TUBB2B (tubulin beta 2B class IIb)
- TUBB3 (tubulin beta 3 class III)
- VAC14 (VAC14 component of PIKFYVE complex)
- WNT10B (Wnt family member 10B)
- WNT7A (Wnt family member 7A)
- XRCC2 (X-ray repair cross complementing 2)

Exact source: HP:0009380
